acrosome reaction
Homo sapiens, Harmonizome dataset GO Biological Process Annotations 2015

The discharge, by sperm, of a single, anterior secretory granule following the sperm's attachment to the zona pellucida surrounding the oocyte. The process begins with the fusion of the outer acrosomal membrane with the sperm plasma membrane and ends with the exocytosis of the acrosomal contents into the egg. (Gene Ontology, GO_0007340)

Link: http://amigo.geneontology.org/amigo/term/GO:0007340
Set type: biological process

Genes (13):
ACR, PLCD4, GLRB, PKDREJ, GLRA1, SYT8, STX2, TRIM36, SPESP1, ROPN1B, AKAP3, PCSK4, TNP2
